Donnai-Barrow syndrome
Caenorhabditis elegans, Alliance of Genome Resources disease annotations

A syndrome that is characterized by facial and ocular abnormalities, sensorineural hearing loss, agenesis of the corpus callosum, variable intellectual disability, and proteinuria that has material basis in homozygous or compound heterozygous mutation in the LDL receptor related protein 2 gene (LRP2) on chromosome 2q31.

Identifier: DOID:0090144
Synonyms: DBS-FOAR syndrome; diaphragmatic hernia, exomphalos, absent corpus callosum, hypertelorism, myopia, and sensorineural deafness; diaphragmatic hernia, exomphalos, absent corpus callosum, hypertelorism, myopia, sensorineural deafness, and proteinuria; diaphragmatic hernia-exomphalos-corpus callosum agenesis; diaphragmatic hernia-exomphalos-hypertelorism syndrome; diaphragmatic hernia-hypertelorism-myopia-deafness syndrome
Parent terms: is a autosomal recessive disease; is a sensorineural hearing loss; is a myopia; is a syndrome; is a congenital diaphragmatic hernia; is a renal tubular transport disease; is a proteinuria; is a Agenesis of Corpus Callosum
Evidence codes: IEA electronic annotation

Associated genes (1):
- lrp-1 (Low-density lipoprotein receptor-related protein): implicated via orthology, IEA based on LRP2 (Hsa), Lrp2 (Mmu)
